GAGE
Homo sapiens, Enrichr library InterPro Domains 2019

Set type: genes whose proteins contain a domain or belong to a family
Resource: https://www.ebi.ac.uk/interpro/

Genes (32):
- GAGE12H (G antigen 12H)
- PIWIL1 (piwi like RNA-mediated gene silencing 1)
- GAGE8 (G antigen 8)
- GAGE12D (G antigen 12D)
- GAGE12J (G antigen 12J)
- GAGE2A (G antigen 2A)
- GAGE6 (G antigen 6)
- GAGE2B (G antigen 2B)
- PAGE3 (PAGE family member 3)
- GAGE12G (G antigen 12G)
- GAGE12C (G antigen 12C)
- PAGE1 (PAGE family member 1)
- PAGE4 (PAGE family member 4)
- GAGE2C (G antigen 2C)
- XAGE3 (X antigen family member 3)
- GAGE4 (G antigen 4)
- PAGE2 (PAGE family member 2)
- GAGE13 (G antigen 13)
- PAGE5 (PAGE family member 5)
- PAGE2B (PAGE family member 2B)
- GAGE12F (G antigen 12F)
- GAGE12E (G antigen 12E)
- GAGE1 (G antigen 1)
- GAGE5 (G antigen 5)
- GAGE2D (G antigen 2D)
- GAGE12B (G antigen 12B)
- GAGE10 (G antigen 10)
- GAGE2E (G antigen 2E)
- GAGE7 (G antigen 7)
- GAGE12I (G antigen 12I)
- XAGE5 (X antigen family member 5)
- XAGE2 (X antigen family member 2)
